Organism: Homo sapiens
Source: miEAA, GO Annotations indirect mature

microRNAs (134):
hsa-let-7e-5p, hsa-miR-1-3p, hsa-miR-103a-3p, hsa-miR-1183, hsa-miR-1252-3p, hsa-miR-1256, hsa-miR-1267, hsa-miR-1276, hsa-miR-129-5p, hsa-miR-1303, hsa-miR-1304-3p, hsa-miR-130b-3p, hsa-miR-139-5p, hsa-miR-141-5p, hsa-miR-142-3p, hsa-miR-146a-3p, hsa-miR-149-5p, hsa-miR-155-5p, hsa-miR-15a-5p, hsa-miR-15b-5p, hsa-miR-16-5p, hsa-miR-186-5p, hsa-miR-195-5p, hsa-miR-1976, hsa-miR-19b-3p,
hsa-miR-204-5p, hsa-miR-20b-3p, hsa-miR-211-5p, hsa-miR-218-5p, hsa-miR-22-3p, hsa-miR-221-5p, hsa-miR-222-3p, hsa-miR-2355-3p, hsa-miR-26b-5p, hsa-miR-3064-5p, hsa-miR-30a-5p, hsa-miR-3126-3p, hsa-miR-3156-5p, hsa-miR-329-5p, hsa-miR-338-3p, hsa-miR-34a-5p, hsa-miR-3664-5p, hsa-miR-367-5p, hsa-miR-3672, hsa-miR-3686, hsa-miR-375-3p, hsa-miR-376a-2-5p, hsa-miR-376a-5p, hsa-miR-3922-5p, hsa-miR-3926,
hsa-miR-3940-5p, hsa-miR-3973, hsa-miR-4255, hsa-miR-4282, hsa-miR-4294, hsa-miR-4310, hsa-miR-4326, hsa-miR-4423-5p, hsa-miR-4446-5p, hsa-miR-4464, hsa-miR-4477b, hsa-miR-4507, hsa-miR-4509, hsa-miR-4639-3p, hsa-miR-4646-3p, hsa-miR-4722-3p, hsa-miR-4742-3p, hsa-miR-4744, hsa-miR-4748, hsa-miR-4753-5p, hsa-miR-4755-5p, hsa-miR-4766-5p, hsa-miR-4768-5p, hsa-miR-4778-5p, hsa-miR-4794,
hsa-miR-4802-3p, hsa-miR-5003-3p, hsa-miR-5006-3p, hsa-miR-520f-5p, hsa-miR-532-5p, hsa-miR-548m, hsa-miR-5680, hsa-miR-5693, hsa-miR-593-5p, hsa-miR-6073, hsa-miR-6077, hsa-miR-615-3p, hsa-miR-619-3p, hsa-miR-623, hsa-miR-6501-5p, hsa-miR-6504-5p, hsa-miR-651-3p, hsa-miR-652-3p, hsa-miR-660-3p, hsa-miR-664a-5p, hsa-miR-6727-3p, hsa-miR-6747-3p, hsa-miR-6791-3p, hsa-miR-6794-3p, hsa-miR-6796-3p,
hsa-miR-6817-3p, hsa-miR-6822-3p, hsa-miR-6829-3p, hsa-miR-6832-3p, hsa-miR-6833-3p, hsa-miR-6839-3p, hsa-miR-6864-3p, hsa-miR-6866-5p, hsa-miR-6873-3p, hsa-miR-6881-5p, hsa-miR-6882-3p, hsa-miR-6890-5p, hsa-miR-7-5p, hsa-miR-7110-3p, hsa-miR-7157-5p, hsa-miR-7158-5p, hsa-miR-744-3p, hsa-miR-744-5p, hsa-miR-760, hsa-miR-7851-3p, hsa-miR-7856-5p, hsa-miR-7977, hsa-miR-8055, hsa-miR-8057, hsa-miR-8073,
hsa-miR-877-5p, hsa-miR-93-5p, hsa-miR-942-3p, hsa-miR-942-5p, hsa-miR-95-5p, hsa-miR-98-5p, hsa-miR-99a-3p, hsa-miR-99a-5p, hsa-miR-99b-3p

microRNA set: sperm DNA condensation (GO:0035092)
